Gene set: TMEM131
Species: Homo sapiens
Database: Enrichr library BioPlex 2017
Set type: proteins that physically interact with the named protein or belong to its complex
Resource: http://bioplex.hms.harvard.edu/

Genes (12):
DEFA1, GABRA3, TNFSF13B, LYZL1, PLXDC2, GABRD, LRRTM1, MCOLN3, GRAMD1B, P2RX5, OS9, TAFAZZIN
